microRNA set: left/right axis specification (GO:0070986)
Species: Homo sapiens
Database: miEAA, GO Annotations indirect mature

microRNAs (69):
hsa-miR-885-3p hsa-let-7c-3p hsa-miR-153-5p hsa-miR-4719 hsa-miR-636 hsa-miR-548t-3p hsa-miR-4796-3p hsa-miR-4761-5p hsa-miR-526b-5p hsa-miR-7151-3p hsa-miR-4635 hsa-miR-3161 hsa-let-7a-2-3p hsa-miR-548ap-3p hsa-miR-6882-5p hsa-miR-5692b hsa-miR-6814-5p hsa-miR-4470 hsa-miR-18b-5p hsa-miR-4438 hsa-miR-369-3p hsa-miR-548as-3p hsa-miR-377-3p hsa-miR-494-3p hsa-miR-548az-5p
hsa-miR-6778-3p hsa-miR-374b-5p hsa-miR-5692c hsa-miR-3148 hsa-miR-4735-5p hsa-miR-6126 hsa-let-7g-3p hsa-miR-548at-3p hsa-miR-619-5p hsa-miR-4293 hsa-miR-548ay-3p hsa-miR-3121-3p hsa-miR-1283 hsa-miR-4735-3p hsa-miR-493-3p hsa-miR-6864-5p hsa-miR-103a-3p hsa-miR-455-5p hsa-miR-3157-5p hsa-miR-5583-3p hsa-miR-3159 hsa-miR-489-3p hsa-miR-18a-5p hsa-miR-548t-5p hsa-miR-590-3p
hsa-miR-4804-3p hsa-miR-513b-5p hsa-miR-578 hsa-miR-182-5p hsa-miR-374a-5p hsa-miR-3618 hsa-miR-4742-3p hsa-miR-4720-3p hsa-miR-1-3p hsa-miR-331-5p hsa-miR-4517 hsa-miR-4678 hsa-miR-548aa hsa-miR-218-5p hsa-miR-493-5p hsa-miR-150-5p hsa-miR-335-5p hsa-miR-6504-3p hsa-miR-148b-3p
